GO term: regulation of cell motility
Species: Dictyostelium discoideum
Database: Gene Ontology annotations
Description: Any process that modulates the frequency, rate or extent of cell motility.
Identifier: GO:2000145
Synonyms: regulation of cell locomotion; regulation of movement of a cell
Parent terms: is a regulation of locomotion; is a regulation of cellular process
Regulates: regulates cell motility
Child terms with annotated genes: regulation of cell migration (12); negative regulation of cell motility (7); positive regulation of cell motility (3)
Aspect: biological process
Evidence codes: IDA direct assay; IGI genetic interaction; IMP mutant phenotype

Genes annotated directly (7):
- DDB_G0272861 (hypothetical protein): involved in, IDA PMID:20940261
- DDB_G0282055 (C2 domain-containing protein): involved in, IMP PMID:30194235
- gbpD (RasGEF domain-containing protein): involved in, IGI with gefX PMID:39746985
- gefB (Ras guanine nucleotide exchange factor): involved in, IGI with gefX PMID:39746985
- gefM (Ras guanine nucleotide exchange factor): involved in, IGI with gefX PMID:39746985
- gefX (LISK family protein kinase): involved in, IMP PMID:39746985
- rac1A (Rho GTPase): involved in, IMP PMID:22302991

Further genes annotated to more specific terms (14):
- DDB_G0268624 (UPF0405 family protein)
- DDB_G0281639 (GTP-binding protein)
- DDB_G0291009 (hypothetical protein)
- drkD (DRK subfamily protein kinase)
- gacW (RhoGAP domain-containing protein)
- gefA (Ras guanine nucleotide exchange factor)
- myoK (class I myosin)
- ngap (C2 domain-containing protein)
- pkbA (AKT family protein kinase)
- pkgB (SGK family protein kinase)
- rapA (Ras GTPase)
- rapB (Ras GTPase)
- rapC (Ras GTPase)
- rasS (Ras GTPase)
